regulation of translational elongation
Homo sapiens, Harmonizome dataset GO Biological Process Annotations

Any process that modulates the frequency, rate, extent or accuracy of translational elongation. (Gene Ontology, GO_0006448)

Link: http://amigo.geneontology.org/amigo/term/GO:0006448
Set type: biological process
Association: gene-biological process associations from curated gene annotations
Measurement: association by literature curation

Genes (20):
- AARS1 (alanyl-tRNA synthetase 1)
- CPEB2 (cytoplasmic polyadenylation element binding protein 2)
- CPEB3 (cytoplasmic polyadenylation element binding protein 3)
- DTD1 (D-aminoacyl-tRNA deacylase 1)
- DTD2 (D-aminoacyl-tRNA deacylase 2)
- EIF5A (eukaryotic translation initiation factor 5A)
- EIF5A2 (eukaryotic translation initiation factor 5A2)
- EIF5AL1 (eukaryotic translation initiation factor 5A like 1)
- GATC (glutamyl-tRNA amidotransferase subunit C)
- IARS1 (isoleucyl-tRNA synthetase 1)
- IARS2 (isoleucyl-tRNA synthetase 2, mitochondrial)
- IMP3 (IMP U3 small nucleolar ribonucleoprotein 3)
- LARS1 (leucyl-tRNA synthetase 1)
- LARS2 (leucyl-tRNA synthetase 2, mitochondrial)
- RPS5 (ribosomal protein S5)
- RPS9 (ribosomal protein S9)
- SRP9 (signal recognition particle 9)
- USP16 (ubiquitin specific peptidase 16)
- VARS1 (valyl-tRNA synthetase 1)
- VARS2 (valyl-tRNA synthetase 2, mitochondrial)
